Organism: Homo sapiens
Source: DrugCentral

Targets (19):
- CYP2C19 (cytochrome P450 family 2 subfamily C member 19): pIC50 6; enzyme
- CHRM2 (cholinergic receptor muscarinic 2): pKi 5.678; gpcr
- HTR2B (5-hydroxytryptamine receptor 2B): pKi 5.666; gpcr
- CHRM3 (cholinergic receptor muscarinic 3): pKi 5.886; gpcr
- KCNH2 (potassium voltage-gated channel subfamily H member 2): pKi 5.167; ion channel
- CHRM4 (cholinergic receptor muscarinic 4): pKi 5.854; gpcr
- ADRA2A (adrenoceptor alpha 2A): pKi 6.965; gpcr
- SLC6A3 (solute carrier family 6 member 3): pKd 7.6; transporter
- ADRA2C (adrenoceptor alpha 2C): pKi 6.187; gpcr
- SIGMAR1 (sigma receptor chaperone 1): pKi 7.24; membrane receptor
- HTR2A (5-hydroxytryptamine receptor 2A): pKi 6.106; gpcr
- SLC6A4 (solute carrier family 6 member 4): inhibitor; mechanism of action; pKd 9.54; transporter
- MC5R (melanocortin 5 receptor): pKi 5.365; gpcr
- HTR2C (5-hydroxytryptamine receptor 2C): pKi 6.246; gpcr
- ADRA2B (adrenoceptor alpha 2B): pKi 7.082; gpcr
- CHRM5 (cholinergic receptor muscarinic 5): pKi 5.721; gpcr
- SLC6A2 (solute carrier family 6 member 2): pKd 6.38; transporter
- ADRA1A (adrenoceptor alpha 1A): pKi 6.863; gpcr
- CHRM1 (cholinergic receptor muscarinic 1): pKi 6.128; gpcr

Compound: sertraline
